Organism: Arabidopsis thaliana
Source: Gene Ontology annotations
Aspect: biological process
Evidence codes: IDA direct assay

Genes annotated directly (5):
- AT2G42670 (2-aminoethanethiol dioxygenase, putative (DUF1637)): involved in, IDA PMID:29848548
- AT3G58670 (2-aminoethanethiol dioxygenase, putative (DUF1637)): involved in, IDA PMID:29848548
- AT1G18490 (2-aminoethanethiol dioxygenase, putative (DUF1637)): involved in, IDA PMID:29848548
- AT5G15120 (2-aminoethanethiol dioxygenase, putative (DUF1637)): acts upstream of or within, IDA PMID:24599061
- AT5G39890 (2-aminoethanethiol dioxygenase, putative (DUF1637)): acts upstream of or within, IDA PMID:24599061

GO term: peptidyl-cysteine oxidation
The oxidation of peptidyl-cysteine to peptidyl-L-cysteine sulfinic acid or peptidyl-L-cysteine sulfenic acid.
Identifier: GO:0018171
Parent terms: is a protein oxidation
